abolished response to S-phase DNA damage checkpoint signaling
Schizosaccharomyces pombe, PomBase single-locus phenotype annotations

A cellular process phenotype in which a mitotic cell cycle arrest that normally occurs in response to the S phase DNA damage checkpoint (also known as the intra-S phase DNA damage checkpoint) does not occur. The S phase DNA damage checkpoint slows progression through S phase in response to DNA damage. In a mutant, the checkpoint may fail to arrest or delay cell cycle progression under appropriate conditions, or the incidence or duration of arrest or delay may differ from wild type under any specified set of conditions.

Identifier: FYPO:0003814
Synonyms: abolished response to intra-S DNA damage checkpoint signaling; abolished response to mitotic S-phase DNA damage checkpoint signaling; abolished response to S-phase DNA damage checkpoint signaling abolished; abolished response to S-phase DNA damage checkpoint signaling during vegetative growth
Parent terms: is a abnormal S-phase DNA damage checkpoint

Genes whose perturbation gives this phenotype (8):
- cds1 (replication checkpoint kinase cds1): cds1delta (deletion, Flow cytometry data) PMID:28806726; cds1delta (deletion, Flow cytometry data) PMID:19037101; cds1delta (deletion, Flow cytometry data) PMID:15297457
- eme1 (Holliday junction resolvase subunit Eme1): eme1delta (deletion, Flow cytometry data) PMID:19037101
- mrc1 (claspin): mrc1delta (deletion, Flow cytometry data) PMID:19037101
- mus81 (Holliday junction resolvase subunit Mus81): mus81delta (deletion, Flow cytometry data) PMID:19037101
- rad3 (ATR checkpoint kinase Rad3): rad3delta (deletion, Flow cytometry data) PMID:19037101
- rqh1 (RecQ type DNA helicase Rqh1): rqh1delta (deletion, Flow cytometry data) PMID:19037101
- sfr1 (DNA recombination mediator Sfr1): sfr1delta (deletion, Flow cytometry data) PMID:19037101
- tel2 (TTT co-chaperone complex LRR repeat subunit Tel2): tel2-C307Y (amino_acid_mutation, Not assayed or wild type, Western blot assay) PMID:31332096
